Organism: Homo sapiens
Source: Harmonizome dataset GeneRIF Biological Term Annotations
Set type: biological term
Association: gene-biological term associations from literature-supported statements describing functions of genes
Measurement: association by literature curation

Genes (935):
HSD3B1, GPR143, ADAM17, DAPK1, CDKAL1, JAK1, MTRR, IL10, MAPT, CARD14, CDK2, BLK, CYP46A1, PSMB9, SH2B1, IL3RA, CLDN5, UMOD, RAB3A, TNIP1, CYP2E1, SOCS3, INSR, NAPG, XRCC3,
BOLL, OLR1, COL1A1, GJB1, OFCC1, IL17F, LTA4H, UGT1A6, BRCA2, C1QA, NPY, ATXN10, FABP2, IL23R, CYP3A4, PON2, TREM1, SOX5, PRDM1, EXOC3L2, FBN3, CYP11A1, FGF1, ASIC1, APOC2,
DAZL, HTR1B, GHRH, APOL6, IGF2BP2, TLR4, TBX6, ATP2B2, DRD4, PCSK9, HLA-C, IL1A, ABCG5, KRT86, GJB6, HFE, CFH, CYP1A2, IL2, CCL19, FBXO7, F8, FAIM2, NTSR1, COL6A1,
TDRD7, MARCO, APOE, HTR1A, COL1A2, IRF5, ERBB4, FGF20, EGFR, TNF, SLC6A2, IGF2, SORL1, CLEC4M, MRPL4, ADIPOQ, STH, HLA-DPB1, NKX2-5, GSTA1, FGFR2, SIRT2, TNFRSF11B, GCLM, ELN,
SIM2, HSPA5, AHSG, NOTCH4, INHBA, NKX2-1, PDE3A, CCK, NGB, CTH, MESP2, APOM, CDH1, POLR1H, PGAM4, WWC1, CMYA5, GNB3, IL2RB, PMEL, AKT3, CASP9, KIR3DL1, GRIN2B, SP110,
MAP2K1, GABRA1, TGFBR2, ALOX5AP, MT-ND1, RNF213, STON2, RIOX2, CDK5RAP2, HMOX1, DAB1, CDH7, CNP, BCL9, FCGR2B, ESR1, BDNF, NRXN3, TEX15, FUT1, RPS6KA2, CYP2C9, CD226, SLC22A4, AR,
MX1, OPRM1, TIMD4, ITPKC, TNFRSF1A, TNFRSF4, RHD, FOXP3, ARHGEF10, LPA, PTPN13, NAT2, IL4R, CACNA1H, MYOC, ACE2, SCN1A, MTHFD1L, CD28, CHRNA7, HOXD9, GSTT1, EPAS1, SORT1, C3,
AP3S1, ERAP1, ALPL, CREG1, ANGPTL4, COMT, FEM1A, DKK1, DNMT3B, NOC3L, DRD3, GRM7, CHRNB3, FUS, PAX4, AZGP1, ALDH7A1, PDGFD, GCKR, CYP2D6, CSNK1E, MSTN, PSCA, TNFSF4, HES7,
PDCD6IP, TOLLIP, TSNAX, NLRP3, SCGB1A1, ALOX5, UMODL1, MYO5B, MOV10, IL20, SOD1, FPGS, ESR2, ATP1B4, PAH, PARK16, COL6A4P1, FXYD6, LRP5, MIA3, ERCC2, PDE4B, XRCC6, FAS, MIR335,
TIRAP, HDC, TPH1, NOS1AP, PCDH11X, STK39, NR3C1, APBA2, PITX1, ACE, PTPN2, APOA5, TNFAIP3, MYBBP1A, HLA-DRB1, CLPTM1L, PRM1, TSPAN18, SP8, ATP7B, FAM13A, PADI4, LTC4S, IRF6, LIPC,
HLA-DQB1, ADRB1, TNFRSF6B, PGR, CALHM1, GSTP1, SOD2, VPS35, LBX1, LOC728637, SLC12A3, NCF1, FOXO3, LCAT, BRAP, DIO2, SLC11A2, SEMA5A, CYP19A1, PHOX2B, ALAD, LPAL2, SERPINF1, MC1R, SLIT3,
ADCY3, PTPRD, PBX4, CIDEA, DNAJC13, SREBF1, ABCG2, LTBP2, CC2D2A, CHRNA5, XRCC5, PLEKHA7, LPL, TAP1, ZBTB12, IL6R, TGFB1, SLC17A7, CPB2, CD14, LY86, TOMM40, DPP4, ALPK1, DSCAM,
TNFSF10, WWOX, PTGS1, MSMB, CLU, ADAM10, KLK1, CXCR4, GHRL, RNLS, AQP4, CYP17A1, ITGB2, IGFBP3, TBP, GHR, HLA-DPA1, ECE1, CACNA1C, GCLC, NPC1L1, MRPL3, LIPG, IL10RA, TMEM106B,
PECAM1, SUSD2, KCNN3, TNFSF11, PICALM, RTN4, CNTNAP2, FLG, STEAP4, MMP2, CDKN1B, TGFB3, GPX4, MIR137, HHIP, GAL, ABI3BP, MECP2, FSHR, ADIPOR2, USP40, RPGR, GDF1, FCRL3, DGKH,
GALNT2, OSBPL9, ELOVL2, KCNH2, PDE8B, BACH2, BIRC5, MFN2, CCL2, CISH, HSPA1A, BRIP1, CES1P1, FOXP2, TRPC1, RXRA, IL12B, RUNX3, TPMT, CCR6, UCHL1, MAOA, SERPINA3, TPH2, SCN8A,
CACNB2, GREB1, PTPN1, DEFB1, ADAR, DENND1A, SLC1A1, PDE4D, HSPA1B, CDH23, MED1, HDAC2, NF1, SERPINE1, GJB2, VTCN1, IGF1, GADL1, CCND1, KDR, NEDD9, CNR1, NCAN, PRNP, KDM5A,
LTF, HGF, HTR2C, KLKB1, FUT2, CTLA4, EPHA2, TH, SPTBN1, HSPA2, SFRP1, DAZ1, CRHR1, TNNT2, VWF, IFNL3, NOD2, TCF4, MS4A6A, TLR7, IGHMBP2, CYP1A1, F13A1, ATL1, TTBK1,
CTNNB1, GAB2, DUSP6, ZDHHC8, GC, PRCP, HDAC3, SAA2, PPARD, TGFBR1, ABO, DLX1, HADHB, KIR2DL3, HP, TRPV1, ADD1, LRP1, SERPING1, CLCNKB, MPO, PEMT, HNMT, CXCL12, DCT,
YWHAE, CXCL16, DISC1, GPX3, HTRA1, BMP2, CXCL8, CRTC3, KIR2DS5, WNT3A, THADA, HLA-G, ALOX12, HOXD13, KYNU, TLR3, RYR2, CACNA1G, ADIPOR1, GLB1, NOS1, PNMT, MC4R, KIF6, HTR1F,
GDF5, GATA4, A2M, USP26, PLIN1, MIF, TREM2, MMP7, GCH1, KIR2DL5B, NLGN3, ST8SIA2, TLR2, TFAM, RBP4, CX3CR1, IKZF1, GAK, HLA-DQA1, SNAPC4, CCDC26, SCN5A, CD33, ADRA2A, LEP,
MMEL1, SMAD7, PCSK1, LINGO1, SLC2A9, DRD2, PAFAH1B1, NEWENTRY, BANK1, ANG, DRD5, SLC31A1, ANKH, NR4A2, SLC4A1, GDF9, BCL2, BLID, IL6, COL11A1, VEGFA, ITGA2, PROCR, SLC2A4, CYP2C8,
CABIN1, NPC1, CASP8, SERPINE2, ABCG8, CARD9, TF, AGTR1, ARHGAP4, MDGA1, MPZL1, GABRA6, TNFRSF1B, CDKN2B, CC2D1A, ITIH1, LRRTM3, IRS1, NFKB1, MTAP, TLR5, CCL21, CDK1, ERCC1, JAK2,
NRG1, HBA1, AMFR, CHN2, GJA4, PPARGC1A, GLIS1, CYP11B2, APOC1, MYLIP, SPINK5, VKORC1, NOS3, ASPN, CHEK2, CCNB1, PFN1, HTR1D, PON1, ANTXR2, DNASE1, ENPP1, SLC6A3, SOX10, NINJ2,
TBKBP1, RGS4, PTPN11, CD36, CETP, SNHG32, LDLR, CYP1B1, STAT3, FTO, MAF, ARNT, TRIB1, RAPGEF6, FTSJ1, HORMAD2, PPP1R3B, CFTR, SLC22A3, DPP10, GRHL2, MATN3, VDR, CMA1, IL18,
DUSP10, BST1, SLC6A4, SELP, TBX5, IL16, ABCA7, EGR3, NOS2, WRN, CR1, CYP4F2, ABCB1, NPSR1, HOXB9, NOTCH1, SUMO4, HSPA4, CYP3A7, BMP4, MTNR1B, SLC22A5, APC, ETS1, DNAH5,
SFTPA2, MIR34B, UGT1A4, SCARB2, ANXA1, SNCA, PCSK2, C5AR2, GABRB3, CCR7, MET, PLA2G7, FZD3, FCRL4, BRCA1, TYMS, SELE, MIR148A, PARP1, CHRNA6, NRG3, KCTD12, MICB, KCNJ10, DAO,
IL4, NFATC1, HTR2A, IL33, CYBA, HSD17B3, PNPLA3, SPP1, PDLIM5, ZBTB38, TG, GJB3, RET, POLG, PDCD1, MMP9, TP53, APEX1, HIF1A, MMP3, TSHR, LHX1, CYP2C19, CD40, FADS2,
CSF2RB, GSTM3, CAST, RTN4R, PINK1, EGF, ORMDL3, NR1H3, HCRT, IFNG, PTEN, NQO1, GLI3, HRH4, SNRNP200, NAMPT, MDM2, CHL1, PNPLA2, NTRK2, CALM1, AZF1, PSEN2, KCNH1, MAOB,
ADAMTS5, FBN1, APOB, LY96, CAMK1G, WNT4, IFIH1, REV3L, POU5F1B, SORCS1, MYBPC3, HLA-B, AURKA, MIR146A, PRRC2A, TARDBP, KLRK1, SLC2A14, ITPR2, LBP, MRPS30, ZNF652, IL13, TIMP2, TLR9,
LTA, NOTCH3, IL1RN, TERT, AGER, FCER1A, MSX2, REEP1, GSK3B, AGT, PARD3, SFTPA1, NR1I2, UGT1A1, SHANK3, IDH1, LEPR, TCF7L2, AKT2, MTHFR, MTTP, EGLN1, HLA-DRA, PTGDR, PTGS2,
DCDC2, RAD54B, VAMP8, ALOX15, CHRNA3, GNAQ, CCNE1, MRTFA, KLK4, DRD1, COL18A1, CCR5, VIPR2, CUBN, CYP4A11, IFITM3, MEF2C, TIMP3, XRCC4, ATP13A2, PAX6, STAT4, HAVCR2, IL17RC, NDUFV2,
MAN2A1, ACSL6, FAM167A, GRK4, SETX, IDE, NLRP1, SLC26A4, PTPN22, RENBP, DEFA1A3, HAVCR1, PTGER4, MMP12, ALDH2, ABCG1, MGP, FRMD7, HNF1B, CDKN2A, FCN2, PPARGC1B, FASLG, CNTROB, CDK11A,
NEK2, IL1B, NPPB, IL17A, REN, PRSS1, PRDM9, PHF11, HSF4, MMP1, CCR2, CACNA1S, DACT1, CYP2J2, CILP2, OLIG2, KCNJ11, TBC1D22A, DCANP1, SNAP25, KCNQ1, TRAF6, ACSL1, ADAM33, PRKCZ,
GRK6, RUNX2, APOC3, MBL2, CCL5, ADRB2, LRP8, DGKQ, LRRK2, DLG3, IGH, SLC22A12, PSMA6, MRC1, HAX1, FSHB, FGB, JMY, ASAH1, C4A, ABCA13, CD209, P2RX7, IL1R2, MICA,
XRCC1, SYN2, ABCA1, FGF5, GOLM1, GSTM1, IRF3, RELN, TP63, ATXN7, XPC, TNFRSF10A, CYP27B1, CYP8B1, ATG5, CYP2A13, MIR100HG, TERC, EN2, ANXA5, EDAR, MAP4K5, ICAM1, NECTIN1, TOX3,
KIR2DS4, LHCGR, FOXO1, IRAK1, LRP2, AHR, VRK2, NRXN1, SC5D, RARRES2, EFNB2, MTNR1A, PPARG, LUM, ISL1, APOA1, PITX3, DDAH1, EDARADD, G6PD, GCK, BRAF, OTX2, PDYN, KLF14,
SFTPB, ACAN, CRP, MYT1L, THBS1, CAPN10, IREB2, ZFHX3, FYN, DGKD, EPHX1, NPHS2, FADS1, SLC11A1, MAG, ZNF804A, GAD1, GCG, SREBF2, PSEN1, IL2RA, BACE2, SAA1, ADH1B, SYNGR1,
ZBTB17, IMPDH1, CTSS, USP24, PAPPA, TFR2, HLA-A, KCNE1, SIAH2, OGG1

Gene set: han
